# KIF17

Organism: Homo sapiens
Source: miEAA, NPInter mature

microRNAs (4):
- hsa-miR-1324
- hsa-miR-3151-5p
- hsa-miR-370-3p
- hsa-miR-486-3p
